Organism: Mus musculus
Source: Mouse Genome Informatics, Mammalian Phenotype annotations of single-gene genotypes

Genes whose perturbation gives this phenotype (25):
- Agtr2 (angiotensin II receptor, type 2): Agtr2<tm1Tin>/Y PMID:10930448
- Casz1 (castor zinc finger 1): Casz1<Gt(CJ0565)Wtsi>/Casz1<Gt(CJ0565)Wtsi> PMID:25190801
- Cav1 (caveolin 1, caveolae protein): Cav1<tm1Krc>/Cav1<tm1Krc> PMID:12177436
- Efna1 (ephrin A1): Efna1<tm1Jinc>/Efna1<tm1Jinc> PMID:20960543
- Fam120b (family with sequence similarity 120, member B): Fam120b<em1Qqlg>/Fam120b<em1Qqlg> PMID:34339838
- Hoxb4 (homeobox B4): Hoxb4<tm1Nrm>/Hoxb4<tm1Nrm> PMID:11518511
- Jup (junction plakoglobin): Jup<tm1Ruiz>/Jup<+> PMID:22021931
- Kdm6a (lysine (K)-specific demethylase 6A): Kdm6a<Gt(RRA094)Byg>/Kdm6a<Gt(RRA094)Byg> PMID:23028370; Kdm6a<tm1b(EUCOMM)Wtsi>/Kdm6a<tm1b(EUCOMM)Wtsi> PMID:23028370
- Klk1 (kallikrein 1): Klk1<tm1Pmtn>/Klk1<tm1Pmtn> PMID:11226291
- Lnhrt: Lnhrt<tm1.1Koho>/Lnhrt<tm1.1Koho> PMID:32792557
- Men1 (multiple endocrine neoplasia 1): Men1<tm1Zqw>/Men1<tm1Zqw> PMID:12782272
- Mrgprd (MAS-related GPR, member D): Mrgprd<tm5Mjz>/Mrgprd<tm5Mjz> PMID:30339496
- Myh10 (myosin, heavy polypeptide 10, non-muscle): Myh10<ehc>/Myh10<ehc> PMID:29084269
- Myl2 (myosin, light polypeptide 2, regulatory, cardiac, slow): Myl2<tm2.1Chen>/Myl2<tm2.1Chen> PMID:22426213
- Mylk3 (myosin light chain kinase 3): Mylk3<tm1.1Hkas>/Mylk3<tm1.1Hkas> PMID:23095280
- Opa3 (optic atrophy 3): Opa3<m1Votr>/Opa3<m1Votr> PMID:18222992
- Pdlim3 (PDZ and LIM domain 3): Pdlim3<tm1Krc>/Pdlim3<tm1Krc> PMID:11329061
- Pgap2 (post-GPI attachment to proteins 2): Pgap2<clpex>/Pgap2<tm1a(EUCOMM)Wtsi> PMID:31232685
- Pmm2 (phosphomannomutase 2): Pmm2<tm1.1Jins>/Pmm2<tm2.1Jins> PMID:27053713
- Pparg (peroxisome proliferator activated receptor gamma): Pparg<tm1Rev>/Pparg<tm1Rev> PMID:10549290
- Ppp2r5c (protein phosphatase 2, regulatory subunit B', gamma): Ppp2r5c<Gt(XP0444)Wtsi>/Ppp2r5c<Gt(XP0444)Wtsi> PMID:24425002
- Rbpms (RNA binding protein gene with multiple splicing): Rbpms<em1Eno>/Rbpms<em1Eno> PMID:35472321
- Ryr2 (ryanodine receptor 2, cardiac): Ryr2<tm1.1Msnr>/Ryr2<tm1.1Msnr> PMID:17431507
- Sh3pxd2b (SH3 and PX domains 2B): Sh3pxd2b<Gt(GST_1527_E5)Lex>/Sh3pxd2b<Gt(GST_1527_E5)Lex> PMID:20137777
- Txnrd2 (thioredoxin reductase 2): Txnrd2<tm1.1Marc>/Txnrd2<tm1.1Marc> PMID:15485910

Phenotype: thin interventricular septum
decreased thickness of the wall between the two lower chambers of the heart
Identifier: MP:0010725
Parent terms: is a abnormal interventricular septum thickness
